Acrantophis madagascariensis: curated Gene Ontology annotations
Source: UniProt-GOA
Evidence codes: ISS sequence or structural similarity

mitochondrial inner membrane (cellular component, GO:0005743)
- MT-CYB (Cytochrome b): located in, ISS
